Organism: Homo sapiens
Source: DisGeNET, all sources
Class: Neoplastic Process

Score 0.3 or more (5):
CDKN2A, NF1, EED, SUZ12, FOXR2

Score 0.1 to 0.3 (1):
TP53

Score below 0.1, mostly text-mined (12):
- BRAF (B-Raf proto-oncogene, serine/threonine kinase)
- NF2 (NF2, moesin-ezrin-radixin like (MERLIN) tumor suppressor)
- TRAF7 (TNF receptor associated factor 7)
- ABL1 (ABL proto-oncogene 1, non-receptor tyrosine kinase)
- ADD3 (adducin 3)
- ALK (ALK receptor tyrosine kinase)
- BCL6 (BCL6 transcription repressor)
- CD34 (CD34 molecule)
- SETMAR (SET and mariner transposase domain methyltransferase)
- PEG10 (paternally expressed 10)
- DERL2 (derlin 2)
- RTL1 (retrotransposon Gag like 1)

Disease: Perineurioma
UMLS: C0751691
